# Sarcoma_Missiaglia10_7genes

Organism: Homo sapiens
Source: GeneSigDB
Tissue: Sarcoma
Study organism: Human
Platform: affy_U133Plus2
Source paper: PMID 20502458, TableS6d1

Supplementary Table 6: Probesets whose expression positively correlates with miR-206 level within fusion positive tumors 

Genes (4):
- AC091167.2
- GPRASP2 (G protein-coupled receptor associated sorting protein 2)
- MEDAG (mesenteric estrogen dependent adipogenesis)
- RNASEH1 (ribonuclease H1)
